Organism: Canis lupus familiaris
Source: Gene Ontology annotations
Aspect: biological process
Evidence codes: IBA biological aspect of ancestor; IEA electronic annotation

Genes annotated directly (3):
- CACNA2D1: involved in, IEA
- CACNG1: involved in, IBA; IEA
- CACNG6: involved in, IBA; IEA

Further genes annotated to more specific terms (1):
SESTD1

GO term: regulation of calcium ion transmembrane transport via high voltage-gated calcium channel
Any process that modulates the frequency, rate or extent of generation of calcium ion transmembrane transport via high voltage-gated calcium channel.
Identifier: GO:1902514
Parent terms: is a regulation of calcium ion transmembrane transport
Regulates: regulates calcium ion transmembrane transport via high voltage-gated calcium channel
Child terms with annotated genes: negative regulation of calcium ion transmembrane transport via high voltage-gated calcium channel (1)
